# Hunter Mcdonald syndrome

Organism: Homo sapiens
Source: Enrichr library Rare Diseases AutoRIF ARCHS4 Predictions
Set type: genes associated with a disease
Resource: https://amp.pharm.mssm.edu/geneshot/

Genes (200):
TNNC2, SLC15A1, JPH1, TNNT3, GS1-259H13.13, C16orf82, RPL7P3, SPEG, LMOD2, MYF6, RP11-766F14.2, ACTN3, COX6A2, MYH7, RP11-451G4.2, DUSP26, CFL2, PEBP4, FBP2, SEMA6C, KIF1B, ACTN2, SRPK3, MYH2, TUBA3E,
CSRP3, HJV, BMS1P7, PGAM2, JPH2, CDIPTOSP, KLHL31, RYR1, TRDN, SH3BGR, RBM24, SLN, AK1, AMPD1, ABRA, PYGM, LRRC39, DES, MYADML2, MYOT, MLIP, XIRP2, KLHL41, ADPRHL1, SMYD1,
CAP2, NT5C1A, NEXN, RP11-1221G12.2, USP13, MYPN, RP1-172N19.1, PPDPFL, SGCA, LRRC2, MYH7B, PERM1, STYXL2, MYBPC2, NMRK2, MYBPC1, CST13P, TMEM52, RP11-508N22.9, ADAM7, SLC6A19, MYL1, ATP1B4, ASB10, CACNA1S,
KBTBD12, PPP1R3A, CKM, HHATL, CACNG1, KLHL40, CA3, AGBL1, TMEM38A, NPY6RP, CAND2, CACNA2D1, TSSK1B, XX-FW81066F1.2, TCAP, PRKAA2, SLC5A12, TPTE, FBXO40, HSPB2-C11orf52, RP11-402G3.3, MYL6B, FAM236A, ASB11, MYOM3,
CMYA5, ZNF518A, GRIP2, NBPF1, CALML6, ATP2A1, SCAMP1, TNNT1, CKMT2, KLHL38, SMCO1, SYNPO2L, UNC45B, HMCN2, CLIC5, FER1L5, STAC3, ASB2, RP5-937E21.8, SVIL, ADSS1, RP11-322N21.2, DHRS7C, MYOM2, ANKRD2,
DEFB109D, PPP1R3C, PFKM, PLPP7, CATSPERZ, SYNM, SMPX, CAVIN4, CCDC180, AC013461.1, ENO3, DUSP13B, ACTA1, FITM1, TRIM72, MYH8, CORO6, SLC25A4, PDLIM3, SLC5A1, TMOD4, MYO18B, PINK1, MYL3, CCDC197,
OBSCN, ALPK3, TRIM54, ZYG11B, NRAP, TACC2, PROB1, RPL3L, MYOZ2, AKAP6, SLC7A9, FHL1, RP11-1223D19.1, MYOZ3, MYOZ1, LDB3, MYLK2, ANKRD23, MB, TUBA3C, SMTNL2, AGL, HRC, PPP2R3A, APOBEC2,
CASQ2, SGCG, SSPN, CXorf51B, TNNC1, SYPL2, SMTNL1, CCDC179, TXLNB, CASQ1, TTN, TPTE2P2, PDE4DIP, ART3, TNNI2, NEB, MYOM1, C10orf71, MYL11, CH17-472G23.4, TUBA3D, SCN4A, LRRC14B, AC008132.13, XIRP1
